HSPA1B (Homo sapiens): relations recorded in curated interaction databases (part 1 of 3)

HSPA1B interacts with AAAS (BioGRID) [PMID 32687490]; AAK1 (BioGRID) [PMID 32687490]; AAMDC (BioGRID) [PMID 32687490]; AAR2 (BioGRID) [PMID 28515276]; AARS1 (BioGRID/HPRD) [PMID 16263121, 32687490]; AARSD1 (BioGRID) [PMID 32687490]; AATK (BioGRID) [PMID 35384245]; ABCF1 (BioGRID) [PMID 32687490]; ABI2 (BioGRID) [PMID 33961781]; ABL2 (BioGRID) [PMID 33961781]; ABLIM1 (BioGRID) [PMID 32687490]; ABRAXAS2 (BioGRID) [PMID 32687490]; ACACA (BioGRID) [PMID 32687490]; ACADVL (HPRD) [PMID 16212417]; ACBD5 (BioGRID) [PMID 34079125]; ACE2 (BioGRID) [PMID 36584595]; ACIN1 (BioGRID) [PMID 32687490]; ACLY (BioGRID) [PMID 35831314]; ACO1 (BioGRID) [PMID 32687490]; ACOT7 (BioGRID) [PMID 32687490, 35831314]; ACTB (BioGRID/HPRD) [PMID 12963728, 16212417, 35831314]; ACTC1 (BioGRID) [PMID 30890647]; ACTG1 (HPRD) [PMID 16212417, 16263121]; ACTG2 (HPRD) [PMID 16212417]; ACTL6A (BioGRID/HPRD) [PMID 12963728, 32687490].
HSPA1B interacts with ACTN1 (HPRD) [PMID 16263121]; ACTN4 (BioGRID/HPRD) [PMID 16212417, 32687490, 35831314]; ACTR1A (BioGRID) [PMID 32687490]; ADAMTS17 (BioGRID) [PMID 33961781]; ADAR (BioGRID) [PMID 32687490]; ADGRG2 (HPRD) [PMID 12167701]; ADISSP (BioGRID) [PMID 32687490]; ADRB2 (BioGRID) [PMID 23798571]; ADRM1 (BioGRID) [PMID 27114451, 32687490, 35831314]; ADSS2 (BioGRID) [PMID 27684187, 32687490]; AFG2B (BioGRID) [PMID 28514442, 33961781]; AGFG1 (BioGRID) [PMID 33961781]; AGO2 (IntAct/BioGRID) [PMID 23741051, 35831314]; AGO4 (IntAct/BioGRID) [PMID 19167051]; AGPS (BioGRID) [PMID 32687490]; AGR2 (BioGRID) [PMID 30575818]; AHCY (IntAct/BioGRID) [PMID 28877994, 32687490]; AHNAK (BioGRID) [PMID 32687490, 35831314]; AHNAK2 (BioGRID) [PMID 32687490]; AHSA1 (BioGRID) [PMID 26693507]; AIFM1 (IntAct/BioGRID/HPRD) [PMID 11533664, 12930708, 29568061]; AIMP1 (BioGRID) [PMID 35831314]; AIMP2 (BioGRID) [PMID 31792442, 35546148]; AIRE (BioGRID) [PMID 23443559]; AK6 (BioGRID) [PMID 32687490].
HSPA1B interacts with AKAP1 (BioGRID) [PMID 34079125]; AKT1 (BioGRID) [PMID 31980649]; AKT1S1 (BioGRID) [PMID 33961781]; AKTIP (BioGRID) [PMID 27512140]; ALB (HPRD) [PMID 16212417]; ALCAM (BioGRID) [PMID 32687490]; ALDH16A1 (BioGRID) [PMID 32687490]; ALDH1B1 (BioGRID) [PMID 35831314]; ALDH3B1 (BioGRID) [PMID 33961781]; ALDOA (BioGRID/HPRD) [PMID 16263121, 32687490]; ALDOC (BioGRID) [PMID 22863883]; ALK (BioGRID) [PMID 35384245]; ALKBH3 (BioGRID) [PMID 33961781]; AMBRA1 (BioGRID) [PMID 37689310]; AMOT (BioGRID) [PMID 33961781]; ANAPC10 (HPRD) [PMID 15456888]; ANAPC2 (BioGRID) [PMID 34079125]; ANG (IntAct) [PMID 28777577]; ANKDD1A (BioGRID) [PMID 33961781]; ANKHD1 (BioGRID) [PMID 33961781]; ANKK1 (BioGRID) [PMID 33961781]; ANKRD13A (BioGRID) [PMID 32687490]; ANKRD17 (BioGRID) [PMID 32687490, 33961781]; ANKRD28 (BioGRID) [PMID 33961781]; ANKRD44 (BioGRID) [PMID 33961781].
HSPA1B interacts with ANKRD55 (BioGRID) [PMID 31620119]; ANO7 (BioGRID) [PMID 32176628]; ANP32B (HPRD) [PMID 16212417]; ANXA1 (IntAct/BioGRID) [PMID 23754495, 32687490]; ANXA2 (BioGRID) [PMID 32687490]; ANXA4 (BioGRID) [PMID 32687490]; ANXA6 (BioGRID) [PMID 32687490]; AP1G1 (BioGRID) [PMID 32687490]; AP2M1 (BioGRID) [PMID 19380743, 24189400, 32687490]; AP3S1 (BioGRID) [PMID 32687490]; AP5Z1 (BioGRID) [PMID 33961781]; APAF1 (IntAct/HPRD) [PMID 10934467]; APBB1 (IntAct) [PMID 24284412]; APEH (BioGRID) [PMID 32687490]; APEX1 (IntAct/BioGRID/HPRD) [PMID 10629618, 11133992, 20808282, 32687490]; APMAP (BioGRID) [PMID 32687490]; APOB (HPRD) [PMID 9252351]; APOBEC3B (BioGRID) [PMID 32687490]; APOL2 (BioGRID) [PMID 32687490]; AR (BioGRID) [PMID 1540595, 20048054]; ARAF (BioGRID) [PMID 31980649]; ARF3 (BioGRID) [PMID 32687490]; ARFGAP1 (BioGRID) [PMID 32687490]; ARFGAP2 (BioGRID) [PMID 33961781]; ARFGAP3 (BioGRID) [PMID 33961781].
HSPA1B interacts with ARFIP1 (BioGRID) [PMID 33961781]; ARFIP2 (BioGRID) [PMID 33961781]; ARHGAP1 (BioGRID) [PMID 32687490, 35831314]; ARHGAP18 (BioGRID) [PMID 35271311]; ARHGAP24 (BioGRID) [PMID 36168627]; ARHGAP35 (BioGRID) [PMID 33961781]; ARIH1 (BioGRID) [PMID 32687490]; ARIH2 (BioGRID) [PMID 31253590]; ARK2N (BioGRID) [PMID 33961781]; ARL2 (BioGRID) [PMID 32687490]; ARL3 (BioGRID) [PMID 32687490]; ARMC1 (BioGRID) [PMID 33957083, 33961781]; ARMC5 (BioGRID) [PMID 35687106]; ARNT (BioGRID) [PMID 27684187, 33961781]; ARPIN (BioGRID) [PMID 32687490]; ARRB1 (IntAct/BioGRID) [PMID 17620599]; ARRB2 (IntAct/BioGRID) [PMID 17620599]; ASAP1 (BioGRID) [PMID 32687490]; ASAP3 (BioGRID) [PMID 28514442, 33961781]; ASB10 (BioGRID) [PMID 23901248, 24337577]; ASB16 (BioGRID) [PMID 24337577]; ASH2L (BioGRID/HPRD) [PMID 12670868, 31076518]; ASNS (BioGRID) [PMID 32687490]; ASXL1 (BioGRID) [PMID 36180891]; ASXL2 (BioGRID) [PMID 36180891].
HSPA1B interacts with ASXL3 (BioGRID) [PMID 36180891]; ATAD1 (BioGRID) [PMID 32687490]; ATAD3A (BioGRID) [PMID 32687490]; ATF1 (BioGRID) [PMID 29884807]; ATG3 (BioGRID) [PMID 33961781]; ATL2 (BioGRID) [PMID 32687490]; ATP1A1 (BioGRID) [PMID 32687490, 35681168]; ATP2A2 (BioGRID) [PMID 32687490]; ATP5F1A (BioGRID) [PMID 22939629, 35831314]; ATP5PD (BioGRID) [PMID 32687490]; ATP6V1E1 (BioGRID) [PMID 32687490]; ATXN1 (IntAct/BioGRID/HPRD) [PMID 16713569, 25959826]; ATXN10 (BioGRID) [PMID 22863883]; ATXN2 (BioGRID) [PMID 35831314]; ATXN3 (BioGRID) [PMID 29111377, 32687490]; AUP1 (BioGRID) [PMID 32687490]; AURKA (BioGRID) [PMID 23443559]; AURKB (BioGRID) [PMID 23443559, 36736316]; AXL (BioGRID) [PMID 23629654, 31980649, 35384245]; AZGP1 (BioGRID) [PMID 32687490]; BAD (BioGRID) [PMID 31980649]; BAG1 (IntAct/BioGRID/HPRD) [PMID 11101523, 11231577, 14517289, 19229298, 34428256]; BAG2 (IntAct/BioGRID/HPRD) [PMID 9873016, 18457437, 28042827, 30021884, 32687490, 33961781]; BAG3 (IntAct/BioGRID/HPRD) [PMID 9873016, 10980614, 11527400, 19229298, 21252941, 23824909 and 6 more]; BAG4 (IntAct/BioGRID/HPRD) [PMID 11527400, 25036637, 32296183, 34133714].
HSPA1B interacts with BAG5 (IntAct/DIP/BioGRID) [PMID 20223214, 24510904, 32850835, 33957083]; BAG6 (BioGRID) [PMID 11230127]; BAIAP2 (BioGRID) [PMID 32687490]; BAIAP2L1 (BioGRID) [PMID 32687490]; BANF1 (BioGRID) [PMID 19759913]; BAP1 (BioGRID) [PMID 20805357, 35446349]; BAX (BioGRID) [PMID 32687490]; BCAP31 (BioGRID) [PMID 34079125]; BCAS2 (BioGRID) [PMID 32687490]; BCCIP (BioGRID) [PMID 32687490]; BCL2 (BioGRID/HPRD) [PMID 10354271]; BCL2L12 (IntAct) [PMID 19376117]; BCL9 (BioGRID) [PMID 31073027]; BCORL1 (BioGRID) [PMID 33961781]; BECN1 (BioGRID) [PMID 23569248]; BET1 (BioGRID) [PMID 29568061]; BMI1 (BioGRID/HPRD) [PMID 12167701, 24457600]; BMS1 (BioGRID) [PMID 32687490]; BMX (BioGRID) [PMID 31980649]; BNIP2 (IntAct/BioGRID) [PMID 23414517]; BOP1 (BioGRID) [PMID 32687490]; BORCS6 (BioGRID) [PMID 34079125]; BPNT1 (BioGRID) [PMID 32687490]; BRAF (IntAct/BioGRID) [PMID 17979178, 27684187, 31980649]; BRAP (BioGRID) [PMID 32687490].
HSPA1B interacts with BRCC3 (BioGRID) [PMID 32687490]; BRD4 (BioGRID) [PMID 31239290, 33961781]; BRD7 (BioGRID) [PMID 30940648]; BRD8 (HPRD) [PMID 12963728]; BRSK1 (HPRD) [PMID 16306228]; BSDC1 (BioGRID) [PMID 33961781]; BTF3 (BioGRID) [PMID 32687490, 33644029]; BTRC (BioGRID) [PMID 36199071]; BUB1B (BioGRID) [PMID 33961781]; C11orf58 (BioGRID) [PMID 32687490]; C15orf39 (BioGRID) [PMID 33961781]; C17orf49 (BioGRID) [PMID 20850016]; C1QBP (HPRD) [PMID 16212417]; C1orf198 (BioGRID) [PMID 33961781]; C1orf52 (BioGRID) [PMID 33961781]; C3orf38 (BioGRID) [PMID 33961781]; C9orf40 (BioGRID) [PMID 33961781]; CACNA1E (HPRD) [PMID 16543726]; CADM1 (BioGRID) [PMID 32687490]; CALCOCO2 (BioGRID) [PMID 33545068]; CAND1 (BioGRID) [PMID 21145461]; CAP1 (BioGRID) [PMID 35831314]; CAPN1 (BioGRID) [PMID 32687490]; CAPN2 (BioGRID) [PMID 32687490]; CAPZA1 (BioGRID) [PMID 32687490].
HSPA1B interacts with CAPZB (BioGRID) [PMID 32687490, 35271311]; CARHSP1 (BioGRID) [PMID 22939629]; CARS1 (BioGRID) [PMID 35831314]; CASP14 (BioGRID) [PMID 32687490]; CAST (BioGRID) [PMID 35831314]; CAV1 (BioGRID) [PMID 32687490]; CAVIN1 (BioGRID) [PMID 32687490]; CBFB (BioGRID) [PMID 33961781]; CBL (BioGRID) [PMID 19380743]; CBX3 (BioGRID) [PMID 32687490]; CBX4 (HPRD) [PMID 12167701]; CCAR2 (BioGRID) [PMID 35831314]; CCDC117 (BioGRID) [PMID 33961781]; CCDC142 (BioGRID) [PMID 33961781]; CCDC47 (BioGRID) [PMID 32687490]; CCDC50 (BioGRID) [PMID 32687490]; CCNF (BioGRID) [PMID 33729478]; CCNI2 (BioGRID) [PMID 26186194]; CCT2 (BioGRID) [PMID 32687490]; CCT4 (BioGRID) [PMID 32687490]; CCT5 (BioGRID) [PMID 32687490]; CCT6A (BioGRID) [PMID 32687490]; CCT7 (BioGRID) [PMID 32687490]; CCT8 (BioGRID) [PMID 35831314]; CD63 (BioGRID) [PMID 32687490].
HSPA1B interacts with CD96 (BioGRID) [PMID 26186194, 28514442, 33961781]; CDA (BioGRID) [PMID 32687490]; CDC20 (BioGRID) [PMID 23443559]; CDC34 (BioGRID) [PMID 29564676]; CDC37 (BioGRID/HPRD) [PMID 16306228, 24189400]; CDC37L1 (BioGRID) [PMID 11413142]; CDC42 (BioGRID) [PMID 32687490]; CDCA5 (BioGRID) [PMID 31010829]; CDH1 (IntAct/BioGRID/HPRD) [PMID 16212417, 25468996]; CDK2 (BioGRID) [PMID 32687490]; CDK5RAP3 (BioGRID) [PMID 32687490]; CDK7 (BioGRID) [PMID 36042349]; CDK9 (BioGRID/HPRD) [PMID 10617616, 26209609, 27684187]; CDKN1A (BioGRID) [PMID 23443559]; CDV3 (BioGRID) [PMID 32687490, 33961781]; CEP170 (BioGRID) [PMID 26638075]; CEP250 (BioGRID) [PMID 23443559]; CEP57 (BioGRID) [PMID 23443559]; CEP72 (BioGRID) [PMID 23443559]; CEP76 (BioGRID) [PMID 23443559]; CER1 (BioGRID) [PMID 26186194, 28514442, 33961781]; CFAP298 (BioGRID) [PMID 33961781]; CFAP36 (BioGRID) [PMID 32687490]; CFAP52 (HPRD) [PMID 15967112]; CFDP1 (BioGRID) [PMID 33961781].
HSPA1B interacts with CFL1 (BioGRID) [PMID 32687490]; CFTR (IntAct/BioGRID) [PMID 17110338, 22038833, 26618866]; CHD3 (BioGRID) [PMID 28977666]; CHD4 (BioGRID) [PMID 28977666]; CHMP2B (BioGRID) [PMID 32687490]; CHMP4B (BioGRID) [PMID 32687490]; CHMP7 (BioGRID) [PMID 32687490]; CHORDC1 (BioGRID) [PMID 32687490]; CHTOP (BioGRID) [PMID 32687490]; CIC (BioGRID) [PMID 29844126]; CKAP4 (BioGRID) [PMID 34079125]; CLCC1 (BioGRID) [PMID 32687490]; CLIC4 (BioGRID) [PMID 32687490]; CLPX (BioGRID) [PMID 32687490]; CLTA (BioGRID) [PMID 32687490, 33957083, 35271311]; CLTB (BioGRID) [PMID 35271311]; CLTC (BioGRID) [PMID 26496610, 32687490, 33957083]; CLUAP1 (BioGRID) [PMID 29615496]; CLUH (BioGRID) [PMID 32687490]; CNN2 (BioGRID) [PMID 32687490]; CNN3 (BioGRID) [PMID 32687490, 33961781]; CNTNAP1 (BioGRID) [PMID 30792309]; CNTRL (BioGRID) [PMID 26638075]; COL1A1 (BioGRID) [PMID 32687490]; COL8A1 (BioGRID) [PMID 33961781].
HSPA1B interacts with COLEC10 (HPRD) [PMID 16236267]; COMMD10 (BioGRID) [PMID 32687490]; COMMD9 (BioGRID) [PMID 32687490]; COPB2 (BioGRID) [PMID 32687490]; COPG1 (BioGRID) [PMID 32687490]; COPS2 (BioGRID) [PMID 32687490]; COPS5 (IntAct/BioGRID) [PMID 18850735, 21145461]; COPS6 (BioGRID) [PMID 21145461, 32687490]; CORO1B (BioGRID) [PMID 32687490]; CORO1C (BioGRID) [PMID 32687490]; CORO7 (BioGRID) [PMID 33961781]; CPS1 (BioGRID) [PMID 22939629]; CPSF7 (BioGRID) [PMID 32687490]; CREM (BioGRID) [PMID 35227662]; CRIP2 (BioGRID) [PMID 32687490]; CRISP3 (BioGRID) [PMID 32687490, 33961781]; CRK (IntAct/BioGRID) [PMID 19380743, 31980649]; CRKL (BioGRID) [PMID 32687490]; CRY1 (BioGRID) [PMID 25756610]; CRY2 (BioGRID) [PMID 25756610]; CSDE1 (BioGRID) [PMID 32687490, 33961781]; CSF1R (BioGRID) [PMID 35384245]; CSK (BioGRID) [PMID 31980649]; CSNK2A1 (DIP/BioGRID) [PMID 20543829, 35271311]; CSNK2A2 (BioGRID) [PMID 35271311].
HSPA1B interacts with CSNK2B (DIP) [PMID 20543829]; CSRP2 (BioGRID) [PMID 32687490]; CSTF2T (BioGRID) [PMID 33961781]; CSTPP1 (BioGRID) [PMID 32687490]; CT45A2 (BioGRID) [PMID 32687490]; CTBP1 (BioGRID) [PMID 35831314]; CTNNA1 (HPRD) [PMID 16212417]; CTNNB1 (BioGRID/HPRD) [PMID 15492215, 16212417, 27684187]; CTNNBL1 (BioGRID) [PMID 32687490]; CTPS1 (BioGRID) [PMID 32687490]; CTSB (BioGRID) [PMID 32687490]; CTTN (IntAct/BioGRID) [PMID 28877994, 32687490]; CTTNBP2NL (BioGRID) [PMID 32687490, 33961781]; CTU1 (IntAct/DIP) [PMID 19017811]; CTU2 (DIP) [PMID 19017811]; CUEDC2 (BioGRID) [PMID 33961781]; CUL1 (BioGRID) [PMID 21145461]; CUL2 (BioGRID) [PMID 21145461, 35831314]; CUL3 (BioGRID) [PMID 21145461, 35563538, 35831314]; CUL4A (BioGRID) [PMID 12481031, 21145461]; CUL4B (BioGRID) [PMID 21145461]; CUL5 (DIP/BioGRID) [PMID 19933325, 21145461]; CWC15 (BioGRID) [PMID 32687490]; CYLD (BioGRID) [PMID 27591049]; CYP2W1 (BioGRID) [PMID 33961781].
HSPA1B interacts with CYP51A1 (BioGRID) [PMID 32687490]; CZIB (BioGRID) [PMID 32687490]; DAB2 (BioGRID) [PMID 22323290]; DAG1 (BioGRID) [PMID 32687490]; DAP3 (BioGRID) [PMID 32687490]; DAPP1 (IntAct/BioGRID) [PMID 21988832]; DBNL (BioGRID) [PMID 33961781]; DCAF11 (BioGRID) [PMID 37689310]; DCAF13 (BioGRID) [PMID 32687490]; DCAF7 (DIP) [PMID 20543829]; DCLRE1B (BioGRID) [PMID 19411856]; DCPS (BioGRID) [PMID 32687490]; DCTN1 (BioGRID) [PMID 32687490]; DCTN2 (BioGRID) [PMID 32687490]; DCUN1D1 (BioGRID) [PMID 21145461]; DDI2 (BioGRID) [PMID 27114451]; DDR1 (BioGRID) [PMID 35384245]; DDR2 (BioGRID) [PMID 35384245]; DDRGK1 (BioGRID) [PMID 32160526, 32807901]; DDX1 (BioGRID) [PMID 22939629]; DDX18 (BioGRID) [PMID 32687490]; DDX21 (BioGRID) [PMID 32687490]; DDX3X (BioGRID) [PMID 32687490, 34445801]; DDX46 (BioGRID) [PMID 32687490]; DENND2D (BioGRID) [PMID 26186194].
HSPA1B interacts with DENND6A (BioGRID) [PMID 34079125]; DENR (BioGRID) [PMID 32687490]; DERL1 (BioGRID) [PMID 28137758]; DET1 (BioGRID) [PMID 37689310]; DHDH (BioGRID) [PMID 33961781]; DHFR2 (BioGRID) [PMID 34079125]; DHX15 (BioGRID) [PMID 32687490, 35831314]; DHX29 (BioGRID) [PMID 32687490]; DHX9 (BioGRID) [PMID 35831314]; DIABLO (BioGRID) [PMID 32687490]; DIS3L (IntAct/BioGRID) [PMID 20531386]; DLD (BioGRID) [PMID 32687490]; DLG1 (BioGRID) [PMID 32687490]; DLL3 (BioGRID) [PMID 33961781]; DMAP1 (HPRD) [PMID 12963728]; DNAJA1 (BioGRID/HPRD) [PMID 12150907, 21231916, 32687490, 33957083, 35271311]; DNAJA2 (BioGRID/HPRD) [PMID 10651811, 21231916, 32687490, 33957083]; DNAJA3 (BioGRID/HPRD) [PMID 11679576, 23698466]; DNAJA4 (BioGRID) [PMID 21231916, 33957083]; DNAJB1 (BioGRID/HPRD) [PMID 10593983, 14503850, 21231916, 32687490, 33957083, 35271311]; DNAJB11 (BioGRID/HPRD) [PMID 11584023]; DNAJB12 (BioGRID) [PMID 33957083]; DNAJB14 (BioGRID) [PMID 32687490, 33957083]; DNAJB2 (BioGRID) [PMID 32687490, 33957083, 33961781]; DNAJB4 (BioGRID) [PMID 21231916, 35148989, 35271311].
HSPA1B interacts with DNAJB5 (BioGRID) [PMID 21231916, 33957083]; DNAJB6 (BioGRID) [PMID 21231916, 33957083, 35271311]; DNAJB7 (BioGRID) [PMID 21231916]; DNAJB8 (BioGRID) [PMID 21231916, 33957083]; DNAJC12 (BioGRID) [PMID 33957083]; DNAJC13 (BioGRID) [PMID 33957083, 33961781]; DNAJC16 (BioGRID) [PMID 33957083]; DNAJC3 (HPRD) [PMID 9920933]; DNAJC5 (BioGRID) [PMID 33957083]; DNAJC5B (BioGRID) [PMID 33957083]; DNAJC7 (BioGRID) [PMID 12853476, 26496610, 32687490, 33957083, 35271311]; DNAJC9 (BioGRID) [PMID 32687490]; DNMBP (HPRD) [PMID 14506234]; DPH1 (BioGRID) [PMID 33961781]; DPH2 (BioGRID) [PMID 33961781]; DPYSL2 (BioGRID) [PMID 32687490, 35831314]; DPYSL4 (BioGRID) [PMID 32687490]; DRC3 (BioGRID) [PMID 33961781]; DSG1 (BioGRID) [PMID 32687490]; DSP (BioGRID) [PMID 32687490, 35831314]; DTYMK (BioGRID) [PMID 32687490]; DUSP6 (BioGRID) [PMID 31980649]; DVL2 (BioGRID) [PMID 32687490, 33961781, 34299191]; DVL3 (BioGRID) [PMID 32687490]; DYNC1H1 (BioGRID) [PMID 26496610].
HSPA1B interacts with DYNC1I2 (BioGRID) [PMID 32687490]; DYRK2 (BioGRID) [PMID 19287380]; ECPAS (BioGRID) [PMID 20682791, 32687490]; EDF1 (BioGRID) [PMID 32687490]; EDRF1 (BioGRID) [PMID 33957083, 33961781]; EEF1A1 (IntAct/BioGRID) [PMID 20808282, 22939629, 32687490, 35831314]; EEF1D (BioGRID) [PMID 32687490]; EEF1G (BioGRID) [PMID 32687490]; EEF2 (IntAct/BioGRID/HPRD) [PMID 16263121, 20808282, 32687490, 33961781, 35831314]; EFHD2 (BioGRID) [PMID 32687490]; EFTUD2 (BioGRID) [PMID 28515276, 32687490]; EGFR (IntAct/BioGRID) [PMID 15657067, 20029029, 24189400, 24658140, 25241761, 25402006 and 2 more]; EIF1AX (BioGRID) [PMID 32687490]; EIF2AK2 (HPRD) [PMID 12397061]; EIF3A (BioGRID) [PMID 32687490]; EIF3C (BioGRID) [PMID 32687490]; EIF3E (BioGRID) [PMID 32687490]; EIF3G (BioGRID) [PMID 32687490]; EIF3H (HPRD) [PMID 16263121]; EIF3I (BioGRID) [PMID 32687490]; EIF3M (HPRD) [PMID 16263121]; EIF4A1 (BioGRID) [PMID 32687490]; EIF4A3 (BioGRID) [PMID 23084401]; EIF4B (BioGRID) [PMID 29228324, 32687490]; EIF4ENIF1 (BioGRID) [PMID 34133714].
HSPA1B interacts with EIF4G1 (HPRD) [PMID 10205060]; EIF4G2 (BioGRID) [PMID 33961781]; EIF4H (BioGRID) [PMID 32687490]; EIF5A (BioGRID) [PMID 32687490]; EIF5B (BioGRID) [PMID 32687490]; EIF6 (BioGRID) [PMID 22863883]; ELAVL1 (BioGRID) [PMID 19322201]; ELF2 (BioGRID) [PMID 33961781]; ELK1 (BioGRID) [PMID 31980649]; ELOC (BioGRID) [PMID 32687490, 35831314]; ELP4 (BioGRID) [PMID 33961781]; EMD (BioGRID) [PMID 23443559, 32687490]; EMSY (BioGRID) [PMID 32687490]; ENDOG (BioGRID) [PMID 33961781]; ENO1 (BioGRID) [PMID 32687490]; EP300 (IntAct) [PMID 20808282]; EP400 (HPRD) [PMID 12963728]; EPC1 (HPRD) [PMID 12963728]; EPHA1 (BioGRID) [PMID 35384245]; EPHA10 (BioGRID) [PMID 35384245]; EPHA2 (BioGRID) [PMID 32687490, 35384245]; EPHA3 (BioGRID) [PMID 35384245]; EPHA4 (BioGRID) [PMID 35384245]; EPHA5 (BioGRID) [PMID 35384245]; EPHA6 (BioGRID) [PMID 35384245].
HSPA1B interacts with EPHA7 (BioGRID) [PMID 35384245]; EPHA8 (BioGRID) [PMID 35384245]; EPHB2 (BioGRID) [PMID 35384245]; EPHB4 (BioGRID) [PMID 35384245]; EPHB6 (BioGRID) [PMID 35384245]; EPN1 (BioGRID) [PMID 33961781]; EPPK1 (BioGRID) [PMID 32687490]; EPRS1 (BioGRID) [PMID 35831314]; EPS15 (BioGRID) [PMID 19380743, 32687490]; ERBB2 (BioGRID) [PMID 31980649, 35384245]; ERBB3 (BioGRID) [PMID 24189400, 31980649, 35384245]; ERBIN (BioGRID) [PMID 32687490]; ERCC6L (BioGRID) [PMID 33961781]; ERCC8 (BioGRID) [PMID 29531219]; ERH (BioGRID) [PMID 32687490]; ERN1 (DIP) [PMID 20625543]; ERO1A (BioGRID) [PMID 32687490]; ERRFI1 (BioGRID) [PMID 24189400]; ESR1 (IntAct/BioGRID) [PMID 21182205, 27483141]; ESR2 (IntAct) [PMID 21182203]; ESRRB (BioGRID) [PMID 24189400]; ESS2 (BioGRID) [PMID 33961781]; ESYT1 (BioGRID) [PMID 32687490]; ETFA (BioGRID) [PMID 32687490]; EWSR1 (BioGRID) [PMID 29884807].
HSPA1B interacts with EXOSC8 (BioGRID) [PMID 32687490]; EZH2 (BioGRID) [PMID 24457600, 36517590]; EZHIP (BioGRID) [PMID 32687490]; EZR (BioGRID) [PMID 29568061, 32687490]; F12 (BioGRID) [PMID 33961781]; F2RL1 (IntAct/BioGRID) [PMID 28298427]; FABP5 (BioGRID) [PMID 32687490]; FAF1 (IntAct/BioGRID) [PMID 23414517, 28443643, 32687490, 33961781, 35704671]; FAM114A2 (BioGRID) [PMID 32687490]; FAM50A (BioGRID) [PMID 32687490]; FAM83F (BioGRID) [PMID 33961781]; FAM98B (BioGRID) [PMID 32687490]; FANCC (BioGRID/HPRD) [PMID 11500375, 12397061, 14499622]; FANCD2 (BioGRID) [PMID 31180492]; FASN (BioGRID/HPRD) [PMID 16263121, 32687490, 35831314]; FAU (BioGRID) [PMID 32687490]; FBL (BioGRID) [PMID 32687490]; FBP1 (BioGRID) [PMID 32041737]; FBXL15 (BioGRID) [PMID 33961781]; FBXO6 (BioGRID) [PMID 22268729]; FBXW7 (BioGRID) [PMID 33658012]; FCHSD1 (BioGRID) [PMID 19041431]; FCSK (BioGRID) [PMID 33961781]; FEN1 (BioGRID) [PMID 32687490]; FGD5 (BioGRID) [PMID 33762435].
HSPA1B interacts with FGFR1 (BioGRID) [PMID 35384245]; FGFR2 (BioGRID) [PMID 35384245]; FGFR3 (BioGRID) [PMID 21487019, 35384245]; FGFR4 (BioGRID) [PMID 35384245]; FHL1 (BioGRID) [PMID 32687490]; FHL2 (BioGRID) [PMID 32687490]; FKBP4 (BioGRID) [PMID 32687490]; FLCN (BioGRID) [PMID 27353360]; FLNA (BioGRID/HPRD) [PMID 16263121, 32687490]; FLNB (BioGRID) [PMID 32687490, 35831314]; FLNC (BioGRID) [PMID 32687490]; FLT1 (BioGRID) [PMID 35384245]; FLT3 (BioGRID) [PMID 35384245]; FLT4 (BioGRID) [PMID 35384245]; FLYWCH2 (BioGRID) [PMID 33961781]; FMNL1 (BioGRID) [PMID 23182705]; FN1 (IntAct/BioGRID) [PMID 19738201]; FNBP1 (BioGRID) [PMID 19041431]; FNBP1L (BioGRID) [PMID 32687490]; FNBP4 (BioGRID) [PMID 33961781]; FNDC3A (BioGRID) [PMID 32963011]; FNIP1 (BioGRID) [PMID 27353360]; FNIP2 (BioGRID) [PMID 27353360]; FOS (IntAct/BioGRID) [PMID 20195357]; FOXK1 (BioGRID) [PMID 32687490].
HSPA1B interacts with FOXP3 (BioGRID) [PMID 23973223]; FRYL (BioGRID) [PMID 32687490]; FSCN1 (BioGRID) [PMID 33961781]; FUS (BioGRID) [PMID 29884807]; FXR1 (BioGRID) [PMID 32687490]; FYN (BioGRID) [PMID 31980649]; G3BP1 (BioGRID) [PMID 32687490]; G6PD (BioGRID) [PMID 32687490]; GAB1 (BioGRID) [PMID 31980649]; GABARAP (IntAct) [PMID 20562859]; GABARAPL1 (IntAct) [PMID 20562859]; GABARAPL2 (IntAct) [PMID 20562859]; GABRA1 (BioGRID) [PMID 36030824]; GAK (BioGRID) [PMID 33961781]; GALE (BioGRID) [PMID 32687490]; GAN (BioGRID) [PMID 26460568]; GAPDH (BioGRID/HPRD) [PMID 16263121, 32687490, 35831314]; GAPVD1 (BioGRID) [PMID 33961781]; GARS1 (BioGRID) [PMID 32687490, 35831314]; GART (BioGRID) [PMID 35831314]; GATA1 (IntAct) [PMID 17167422]; GATA4 (BioGRID) [PMID 35182466]; GBA1 (BioGRID) [PMID 34644545]; GBF1 (BioGRID) [PMID 32687490]; GCN1 (BioGRID) [PMID 22939629, 32687490].
HSPA1B interacts with GDI1 (BioGRID) [PMID 32687490]; GDI2 (BioGRID) [PMID 32687490, 35271311]; GEMIN5 (BioGRID) [PMID 32687490]; GET3 (BioGRID) [PMID 32687490]; GGCT (BioGRID) [PMID 32687490]; GJA1 (BioGRID) [PMID 35391932]; GJD3 (BioGRID) [PMID 34079125]; GLDC (BioGRID) [PMID 34244482]; GMDS (BioGRID) [PMID 33957083]; GMFB (BioGRID) [PMID 33961781]; GMNN (BioGRID) [PMID 33961781]; GNAI1 (BioGRID) [PMID 32687490]; GNAI2 (BioGRID/HPRD) [PMID 16263121, 32687490]; GNAI3 (BioGRID) [PMID 32687490]; GNAO1 (BioGRID) [PMID 32687490]; GNAS (BioGRID) [PMID 32687490]; GNB1 (BioGRID) [PMID 32687490]; GNB2 (BioGRID) [PMID 33961781, 37689310]; GPI (BioGRID) [PMID 32687490]; GPKOW (BioGRID) [PMID 32687490]; GPN1 (BioGRID) [PMID 32687490]; GPR37 (BioGRID/HPRD) [PMID 12150907]; GPRC5A (BioGRID) [PMID 32687490]; GPRIN1 (BioGRID) [PMID 32687490]; GPS1 (BioGRID) [PMID 32687490].
HSPA1B interacts with GRB10 (BioGRID) [PMID 31980649]; GRB2 (BioGRID) [PMID 19380743, 31980649]; GRIN1 (HPRD) [PMID 10862698]; GRIN2D (HPRD) [PMID 10862698]; GRIP1 (BioGRID) [PMID 33961781]; GRIPAP1 (BioGRID) [PMID 32687490]; GRPEL1 (BioGRID) [PMID 32687490]; GSK3B (IntAct/BioGRID) [PMID 21985244, 30711629]; GSPT1 (BioGRID) [PMID 32687490, 35831314]; GSTM3 (BioGRID) [PMID 35831314]; GUCY2D (BioGRID) [PMID 33961781]; GZMA (IntAct) [PMID 18485875]; H1-0 (BioGRID) [PMID 32687490]; H1-1 (BioGRID) [PMID 32687490]; H2AC11 (BioGRID) [PMID 32687490]; H2AC13 (BioGRID) [PMID 32687490]; H2AC15 (BioGRID) [PMID 32687490]; H2AC16 (BioGRID) [PMID 32687490]; H2AC17 (BioGRID) [PMID 32687490]; H2AC18 (BioGRID) [PMID 32687490]; H2AC19 (BioGRID) [PMID 32687490]; H2AC4 (BioGRID) [PMID 27248496]; H2AC8 (BioGRID) [PMID 27248496]; H2AX (IntAct/BioGRID) [PMID 20000738]; H2AZ1 (IntAct/BioGRID) [PMID 21536655, 32687490].